Organism: Homo sapiens
Source: DisGeNET, all sources
Class: Disease or Syndrome

Score 0.3 or more (5):
CYP7B1, TECPR2, MFN2, PQBP1, PNPLA6

Score 0.1 to 0.3 (2):
SPAST, ATL1

Score below 0.1, mostly text-mined (20):
- NIPA1 (NIPA magnesium transporter 1)
- KIF5A (kinesin family member 5A)
- WASHC5 (WASH complex subunit 5)
- REEP1 (receptor accessory protein 1)
- KIF1A (kinesin family member 1A)
- HSPD1 (heat shock protein family D (Hsp60) member 1)
- IFRD1 (interferon related developmental regulator 1)
- IK (IK cytokine)
- ITPR1 (inositol 1,4,5-trisphosphate receptor type 1)
- PPP2R2B (protein phosphatase 2 regulatory subunit Bbeta)
- PRKCG (protein kinase C gamma)
- ALDH18A1 (aldehyde dehydrogenase 18 family member A1)
- RTN2 (reticulon 2)
- SPG7 (SPG7 matrix AAA peptidase subunit, paraplegin)
- HSP90B2P (heat shock protein 90 beta family member 2, pseudogene)
- DYRK3 (dual specificity tyrosine phosphorylation regulated kinase 3)
- MAD2L1BP (MAD2L1 binding protein)
- KIF1B (kinesin family member 1B)
- GNL3L (G protein nucleolar 3 like)
- SPG36 (spastic paraplegia 36 (autosomal dominant))

Disease: Hereditary Autosomal Dominant Spastic Paraplegia
UMLS: C0751602
